BROMOBENZENE
Homo sapiens, DSigDB

Evidence: PubChem bioassay activity

Targets (2):
- PLCB3 (phospholipase C beta 3)
- MCL1 (MCL1 apoptosis regulator, BCL2 family member)
